Organism: Drosophila melanogaster
Source: Gene Ontology annotations
Aspect: molecular function
Evidence codes: ISM sequence model

Genes annotated directly (7):
- tRNA:Pro-AGG-1-7 (transfer RNA:Proline-AGG 1-7): enables, ISM PMID:26673694
- tRNA:Pro-AGG-1-2 (transfer RNA:Proline-AGG 1-2): enables, ISM PMID:26673694
- tRNA:Pro-AGG-1-4 (transfer RNA:Proline-AGG 1-4): enables, ISM PMID:26673694
- tRNA:Pro-AGG-1-3 (transfer RNA:Proline-AGG 1-3): enables, ISM PMID:26673694
- tRNA:Pro-AGG-1-6 (transfer RNA:Proline-AGG 1-6): enables, ISM PMID:26673694
- tRNA:Pro-AGG-1-1 (transfer RNA:Proline-AGG 1-1): enables, ISM PMID:26673694
- tRNA:Pro-AGG-1-5 (transfer RNA:Proline-AGG 1-5): enables, ISM PMID:26673694

GO term: CCU codon-amino acid adaptor activity
A triplet codon-amino acid adaptor activity that recognizes a CCU codon.
Identifier: GO:0033421
Synonyms: CCT codon-amino acid adaptor activity
Parent terms: is a triplet codon-amino acid adaptor activity
